Organism: Nakaseomyces glabratus CBS 138
Source: Gene Ontology annotations
Aspect: biological process
Evidence codes: IEA electronic annotation

Genes annotated directly (1):
- CAGL0J05346g: acts upstream of or within, IEA

Further genes annotated to more specific terms (2):
CAGL0I09064g, CAGL0H07535g

GO term: regulation of exit from mitosis
Any process involved in the progression from anaphase/telophase to G1 that is associated with a conversion from high to low mitotic CDK activity.
Identifier: GO:0007096
Parent terms: is a regulation of mitotic cell cycle phase transition
Regulates: regulates exit from mitosis
Child terms with annotated genes: positive regulation of exit from mitosis (2)
